GABRG2
Homo sapiens, Harmonizome dataset Pathway Commons Protein-Protein Interactions

gamma-aminobutyric acid (GABA) A receptor, gamma 2. This gene encodes a gamma-aminobutyric acid (GABA) receptor. GABA is the major inhibitory neurotransmitter in the mammlian brain, where it acts at GABA-A receptors, which are ligand-gated chloride channels. GABA-A receptors are pentameric, consisting of proteins from several subunit classes: alpha, beta, gamma, delta and rho. Mutations in this gene have been associated with epilepsy and febrile seizures. Multiple transcript variants encoding different isoforms have been identified for this gene. [provided by RefSeq, Jul 2008] (NCBI Entrez Gene Database, 2566)

Link: http://www.ncbi.nlm.nih.gov/gene/2566
Set type: interacting protein
Association: protein-protein associations from low-throughput or high-throughput protein-protein interaction data
Measurement: association by data aggregation

Genes (14):
- GABRG1 (gamma-aminobutyric acid type A receptor subunit gamma1)
- PPP3CA (protein phosphatase 3 catalytic subunit alpha)
- GABARAP (GABA type A receptor-associated protein)
- ZDHHC3 (zDHHC palmitoyltransferase 3)
- GABBR1 (gamma-aminobutyric acid type B receptor subunit 1)
- GABRB1 (gamma-aminobutyric acid type A receptor subunit beta1)
- DRD5 (dopamine receptor D5)
- GABRA1 (gamma-aminobutyric acid type A receptor subunit alpha1)
- GABRQ (gamma-aminobutyric acid type A receptor subunit theta)
- PRKCB (protein kinase C beta)
- GABRA2 (gamma-aminobutyric acid type A receptor subunit alpha2)
- PRKCA (protein kinase C alpha)
- GABRB3 (gamma-aminobutyric acid type A receptor subunit beta3)
- GABRB2 (gamma-aminobutyric acid type A receptor subunit beta2)
